Organism: Mus musculus
Source: MSigDB 2026.2.Mm, chemical and genetic perturbations

Members (39):
Atf3, Tgfb3, Col1a1, Cxcl3, Fn1, Zfp36l2, Col12a1, Ccl2, Mmp1a, Tnfsf11, Il6, Gadd45a, Dusp6, Cxcl14, Thbs1, Gadd45b, Cdkn1a, Sparc, Col1a2, Mmp10, Pdgfra, Mmp13, Zfp36, Cxcl12, Col14a1,
Zfp36l1, Sp7, Osm, Cxcl1, Hspb1, Dusp1, Cdkn2a, Thbs2, Cxcl2, Cd276, Lif, Runx2, Mmp3, Spp1

Gene list: YE_BELLE_SENCAF_CONSENSUS
Genes upregulated in senescent cancer assoicated fibroblasts. This gene set represents a consensus senescent cancer-associated fibroblast (senCAF) signature derived from two independent studies of stromal senescence in breast cancer (Ye et al., Cancer Discovery, 2024; Belle et al., Cancer Discovery, 2024) and bresat bone metastasis (Faget et al., Cancer Discovery 2023) . Genes were extracted from CAF-adapted senescence modules in each study and merged with deduplication. The signature captures core senescence markers (CDKN1A, CDKN2A), SASP cytokines (IL6, IL8, CCL2, CXCL1/2/3), stress-response effectors (ATF3, HSPB1, DUSP1, ZFP36 family), ECM/fibrotic remodeling genes (COL1A1/1A2, COL12A1, FN1, THBS1/2), and senescence-associated osteogenic and immunomodulatory factors (SPP1, TGFB3, CD276, TNFSF11). This integrated signature reflects shared, reproducible features of stromal senescence across datasets and can be used for GSEA, ssGSEA, and stromal senescence scoring in bulk or single-cell transcriptomic data.
Exact source: The set was derived from the consensus genes of the following publications: PMID: 38683161 and 38683144 and 36883955
